Organism: Homo sapiens
Source: Probes & Drugs

Targets (4):
- CSNK2A1 (casein kinase 2 alpha 1): inhibitor; biochemical pActivity 5.65
- CSNK2A2 (casein kinase 2 alpha 2): inhibitor; biochemical pActivity 5.74
- CDK4 (cyclin dependent kinase 4): inhibitor
- CSNK2A3 (casein kinase 2 alpha 3): inhibitor; biochemical pActivity 5.65

Compound: PFE-PKIS 44
